oculodentodigital dysplasia
Rattus norvegicus, Alliance of Genome Resources disease annotations

A syndrome characterized by craniofacial, neurologic, limb and ocular abnormalities.

Identifier: DOID:0060291
Synonyms: oculo-dento-digital dysplasia; oculodentodigital syndrome; Oculo-Dento-Osseous Dysplasia; Oculodentoosseous Dysplasia; ODDD; ODD syndrome
Parent terms: is a syndactyly; is a syndrome; is a Congenital Foot Deformities; is a Eye Abnormalities; is a Craniofacial Abnormalities; is a Tooth Abnormalities
Evidence codes: IEA electronic annotation

Associated genes (1):
- Gja1 (gap junction protein, alpha 1): implicated via orthology, IEA based on GJA1 (Hsa), Gja1 (Mmu)
